Organism: Homo sapiens
Source: UniBind robust binding sites (part 7 of 10)
Method: ChIP-seq peaks with a well-placed motif match, within 1000 bases of a transcription start site; from most of the collection's experiments

Genes with a site, most supported first, continued:
MDK, ATG13, HARBI1, LOC124900314, MIR6745, RNU5E-10P, KF459542.1, C1QTNF4, OR4S1, OR4C10P, ENSG00000276637, UBTFL9, ENSG00000123447, GRM5P1, ENSG00000290412, OR4C46, OR4A17P, AP006437.1, ENSG00000290411, ENSG00000255204, OR10AF1P, OR8J1, OR5M2P, MIR6128, OR9G4,
OR5G1P, ENSG00000290749, OR5G3, ENSG00000274150, APLNR, CNOT12, ENSG00000254979, RNA5SP341, UBE2L6, MIR130A, LOC107984365, ENSG00000254601, OR10Q1, OR5B21, ZFP91, ENSG00000255073, AP001350.1, LOC100422398, MPEG1, AP002358.1, OR5BB1P, PATL1-DT, OR10V3P, OOSP4A, MS4A3,
MS4A15, PTGDR2, CD6, ENSG00000279549, PGA3, LRRC10B, MIR4488, ENSG00000279878, DAGLA, MYRF, MYRF-AS1, RAB3IL1, INCENP, SCGB1D2, ASRGL1, MIR6747, AP001458.1, EML3, GANAB, LBHD1, BSCL2, TTC9C, HNRNPUL2, HNRNPUL2-BSCL2, NXF1,
WDR74, SLC22A6, SLC22A24, SLC22A25, LOC100533643, PLAAT5, ENSG00000270269, COX8A, ENSG00000256100, VEGFB, AP001453.1, MIR1237, LINC02723, PYGM, SF1, ENSG00000269038, RPS16P6, MIR192, MIR194-2, BATF2, SNX15, ENSG00000270775, SAC3D1, RNU2-23P, ENSG00000254455,
FRMD8, AP000769.2, ENSG00000278217, RN7SL309P, RNASEH2C, ENSG00000214659, MUS81, AP006287.2, BRMS1, PELI3, AP002748.6, RNU7-23P, MIR3163, C11orf86, PPP1CA, AIP, PITPNM1, NDUFV1, NDUFV1-DT, TBX10, ENSG00000255147, MIR7113, AP003096.1, AP000808.1, MIR3164,
LINC02747, CCND1, ANO1, AP001271.1, SHANK2-AS1, ENSG00000236262, ENSG00000284625, RPS3AP41, ENPP7P8, ENSG00000291247, FAM86C1P, ENSG00000291186, ENSG00000214534, ENSG00000254593, RNF121, XNDC1N, XNDC1N-ZNF705EP-ALG1L9P, ENSG00000255296, FOLR3P1, LOC401703, MIR139, AP002761.4, ARHGEF17, AP000763.4, ENSG00000231726,
KCNE3, ENSG00000279353, ENSG00000227615, OR2AT2P, AP002815.1, AP001922.2, WNT11, THAP12, LRRC32, ENSG00000291249, CLNS1A, USP35, KCTD21, NARS2, RNU6-311P, ENSG00000255014, AP003464.1, ENSG00000254747, DDIAS, ENSG00000255541, ENSG00000255234, AP000857.2, ENSG00000255396, SYTL2, EED,
ENSG00000288809, ENSG00000255222, PRSS23, AP000654.1, ENSG00000197882, OR7E2P, ENSG00000280339, FZD4, FZD4-DT, LOC100420680, UBTFL10, ENSG00000255011, NAALAD2, TUBB4BP4, MTNR1B, DEUP1, RN7SL223P, SCARNA9, ENSG00000273885, ENSG00000275146, ENSG00000279696, ENSG00000250519, MAML2, CCDC82, TRPC6,
KIAA1191P2, AP001527.1, ENSG00000270868, WTAPP1, AP001486.2, CASP4, GUCY1A2, METTL5P4, ENSG00000254758, SLN, RAB39A, EXPH5, RNU6-654P, AP003123.1, ENSG00000270423, ENSG00000289465, ENSG00000290078, ARHGAP20, ENSG00000233497, RNA5SP350, ENSG00000235286, CRYAB, C11orf52, ENSG00000255286, RNU6-893P,
IL18, RPS6P16, PLET1, AP003100.2, ENSG00000288070, TTC12, TTC12-DT, MTRF1LP1, USP28, ZBTB16, ENSG00000289230, NXPE1, LOC100132172, ENSG00000252870, CADM1, AP000997.3, TAGLN, BACE1, AP000892.3, ENSG00000279586, SCN2B, KMT2A, ARCN1, PHLDB1, TREH,
DDX6, AP004609.3, CXCR5, BCL9L, MIR4492, ENSG00000240970, HYOU1-AS1, H2AX, DPAGT1, ENSG00000254590, ENSG00000288047, OAF, POU2F3, ARHGEF12, ENSG00000232460, SORL1-AS1, RNU6-256P, MIR100HG, ENSG00000254572, ENSG00000233541, ENSG00000244641, AP000926.2, CLMP, OR4D5, OR10N1P,
VWA5A, OR8G7P, ENSG00000254976, AP003501.1, HEPN1, CCDC15, CCDC15-DT, TMEM218, ENSG00000289631, LOC403312, ACRV1, VSIG10L2, LOC105369591, AP001893.1, FOXRED1, SRPRA, TIRAP, AP001318.1, ENSG00000257271, KCNJ1, ENSG00000255369, KCNJ5-AS1, TMEM45B, ENSG00000274197, ZBTB44,
ADAMTS8, ENSG00000255155, AP002856.3, NTM-AS3, ENSG00000279189, MIR4697, VPS26B, NCAPD3, GLB1L3, ENSG00000289399, AP001999.1, RNU7-103P, AC006205.1, RAD52, ERC1, ADIPOR2, LINC00940, AC005344.1, AC005414.1, ENSG00000246627, ENSG00000283587, ENSG00000283138, CCND2, ENSG00000285901, RPS15P7,
ENSG00000256417, NTF3, ANO2, PLEKHG6, ENSG00000224906, NCAPD2, MRPL51, GAPDH, AC006064.1, SCARNA11, ACRBP, MLF2, ENSG00000111671, RPL13P5, MIR200CHG, MIR141, MIR200C, SCARNA12, C1S, RBP5, AC018653.4, ENSG00000284591, ENSG00000285142, C3AR1, ENSG00000279865,
AC092111.1, ENSG00000284687, ENSG00000246115, ENSG00000249790, AC006581.1, ENSG00000255776, ENSG00000272917, AC010186.3, GCNAP1, KLRC3, YBX3, TAS2R7, SMIM10L1, AC134349.1, ETV6, RNU6-545P, LRP6, CREBL2, AC008115.1, APOLD1, AC022276.1, HMGN1P23, PLBD1, PLBD1-AS1, WBP11,
C12orf60, ENSG00000256134, LMO3, RNU1-146P, ENSG00000287075, ENSG00000256879, SLCO1A2, ENSG00000250166, ENSG00000256371, ETNK1, ETNK1-DT, BCAT1, ENSG00000255921, AC087239.1, ENSG00000289928, ENSG00000255968, SSPN-AS1, FGFR1OP2, C12orf71, ENSG00000257037, REP15, AC009509.2, PTHLH, AC009318.4, ERGIC2,
OVCH1, AC009320.1, RPL21P99, TMTC1, TSPAN11, ENSG00000256984, OVOS2P, LINC02387, LOC100422622, ENSG00000271357, AC084824.3, AC087311.2, AC015540.1, LOC100129078, ZCRB1, RNU6-249P, ENSG00000257225, ENSG00000271272, ADAMTS20, ENSG00000291253, RNA5SP361, LOC100419293, ENSG00000257657, ENSG00000273015, ARID2,
ENSG00000289229, ENSG00000278896, SLC38A4, PCED1B, AMIGO2, ENSG00000257906, ENSG00000280054, RPL37P19, ENSG00000257885, ENSG00000257848, CCDC184, OR10AD1, ENSG00000258273, ENSG00000257763, AC024257.4, OR8S1, SPMIP11, RHEBL1, AC125611.3, ENSG00000291295, TROAP, TROAP-AS1, ENSG00000258104, ENSG00000257570, ENSG00000242041,
AQP5, AQP5-AS1, AQP6, GPD1, CERS5, AC008147.1, MIR1293, RNU6-238P, ATF1, AC008121.3, LETMD1, ANKRD33, OR7E47P, KRT7, KRT7-AS, KRT84, KRT82, KRT6C, ENSG00000257343, KRT18, MIR6757, ENSG00000258074, RARG, ESPL1, PFDN5,
ENSG00000288663, MYG1, AAAS, SP7, ENSG00000273658, PCBP2-OT1, NPFF, ATF7, ATF7-NPFF, CALCOCO1, LINC03233, AC076968.1, AC023794.6, SMUG1, AC078778.1, HNRNPA1, ENSG00000289154, MIR148B, ENSG00000289854, ZNF385A, GTSF1, OR9K2, OR6C1, OR6C71P, OR10AE3P,
AC009779.5, TMT1B, CDK2, PMEL, RPS26, AC034102.3, ENSG00000257411, RPL41, ZC3H10, AC034102.7, AC034102.6, SLC39A5, AC073896.5, MIP, GLS2, ENSG00000285528, ATP5F1B, HSD17B6, PRIM1, SHMT2, AC137834.2, STAC3, INHBC, MIR6758, DTX3,
ENSG00000224713, ENSG00000257342, AGAP2-AS1, TSPAN31, EEF1AKMT3, MIR26A2, GIHCG, ENSG00000279411, LOC101060021, LOC100996696, PGBD3P1, KRT8P19, ENSG00000200814, MON2, RPL14P1, RPL36AP41, ENSG00000287618, AC025576.1, RNU6-1009P, TBK1, GNS, AC025262.4, RNU6-166P, ENSG00000225422, HELB,
IFNG-AS1, ENSG00000251301, ENSG00000256664, CPM, CPSF6, CCT2, ENSG00000257139, KCNMB4, ENSG00000258168, TSPAN8, RAB21, ENSG00000236333, LOC100128674, ENSG00000257823, AC068993.2, PAWR, ENSG00000258044, RNA5SP363, ENSG00000238842, TMTC2, AC091214.1, LRRIQ1, TSPAN19, NTS, ENSG00000257897,
ENSG00000258128, LOC100420011, RNU7-120P, ENSG00000257820, DUSP6, AC024909.1, ENSG00000270344, LINC02392, CCER1, LINC01619, EEA1, NACAP8, LINC02412, AC138123.1, RPL14P4, VEZT, FGD6, ENSG00000257666, MIR331, SNRPF, SNRPF-DT, HAL, ENSG00000257878, ENSG00000283422, ENSG00000287454,
RN7SKP11, AC007513.1, NEDD1, ENSG00000257580, AC008055.2, RNA5SP366, ENSG00000279148, ENSG00000290571, AC138360.1, UTP20, ARL1, RNU6-1068P, RNA5SP369, WASHC3, ENSG00000257254, AC068643.1, ENSG00000257415, STAB2, TXNRD1, C12orf75-AS1, ENSG00000290003, MTERF2, LOC124900324, AC007540.1, LOC644746,
ENSG00000257129, AC008119.1, SART3, LOC124900333, ENSG00000280110, SVOP, ENSG00000279630, AC007637.1, FOXN4, KCTD10, RN7SKP250, TRPV4, MIR4497, RN7SL441P, ANAPC7, PPTC7, TCTN1, CCDC63, MYL2, RNA5SP373, BRAP, ACAD10, ERP29, TMEM116, AC073575.2,
AC073575.1, NAA25, RPL7AP60, PTPN11, RPH3A, OAS2, MIR6762, SDSL, AC009731.1, RN7SL865P, AC012157.3, AC012157.2, MED13L, LINC00173, AC125603.4, AC125603.3, AC125603.1, SPRING1, RNFT2, HRK, WSB2, AC131238.1, VSIG10, SRRM4-AS1, ENSG00000256311,
CIT, PXN, SIRT4, SRSF9, AC063943.1, CABP1, CABP1-DT, ENSG00000256963, AC069209.1, AC069209.2, P2RX4, ENSG00000286586, HPD, ENSG00000255972, ARL6IP4, MIR4304, MTRFR, AC068768.1, SBNO1, RILPL2, TMED2, ENSG00000247373, AC117503.1, RPL27P12, DNAH10,
MIR6880, NCOR2, ENSG00000280354, UBC, ENSG00000279462, LINC02347, ENSG00000256310, LINC00943, ENSG00000256128, LINC02372, LOC105370061, RNU1-104P, LOC100419932, ENSG00000256643, LINC02368, TMEM132C, AC108704.1, AC055717.2, RIMBP2, AC073912.2, STX2, ENSG00000280200, ENSG00000256151, ENSG00000279993, ENSG00000230294,
ENSG00000255704, RNU6-1017P, MMP17, ENSG00000256804, NOC4L, DDX51, AC138466.1, ENSG00000279113, AC148476.1, ENSG00000279700, AC131212.1, RNU6-717P, ENSG00000290438, ENSG00000226361, ENSG00000227568, ENSG00000242756, ENSG00000291256, RNA5SP24, TUBA3C, ENSG00000121388, ENSG00000215349, ENSG00000237164, TPTE2-AS1, AL355001.2, ZMYM2,
CNOT4P1, RNU4-9P, LATS2, ENSG00000275689, ENSG00000233405, RNU6-59P, MICU2, LOC105370109, ENSG00000234685, ENSG00000262619, PCOTH, ENSG00000225674, ENSG00000240868, ENSG00000234627, ENSG00000233545, RNY1P7, ENSG00000231417, AL391560.2, RNF17, RPL23AP69, ENSG00000225105, ENSG00000180803, CDK8, RASL11A, PDX1,
ENSG00000180389, LINC00543, KATNBL1P1, EIF4A1P7, RNU6-53P, MTUS2, LINC00572, AL354674.1, ENSG00000232117, LINC00385, KATNAL1, ENSG00000279149, ENSG00000286286, ENSG00000231894, LOC105370152, ENSG00000215515, ENSG00000270008, ENSG00000280431, AL390071.1, H2ACP1, TCEAL4P1, RNU6-56P, RNY3P9, SLC25A15, AL590064.1,
MIR3168, ENSG00000214222, VWA8, VWA8-AS1, ENSG00000283554, TNFSF11, DNAJC15, NRAD1, DGKZP1, MIR8079, AL589745.2, ENSG00000289852, TSC22D1-AS1, SMARCE1P5, GPALPP1, ENSG00000277358, ENSG00000270381, AL138963.1, RNA5SP27, ENSG00000232786, AL138962.1, RCBTB2, AL157813.1, ENSG00000289900, CDADC1,
ENSG00000288743, RCBTB1, EBPL, ENSG00000277752, AL157817.1, FAM124A, INTS6, RPS4XP16, ATP5PBP1, CTAGE3P, ENSG00000285323, ENSG00000290490, THSD1, ENSG00000290856, SUGT1, SUGT1-DT, RN7SL618P, ENSG00000288768, ENSG00000274316, RN7SKP6, ENSG00000234421, AL445288.1, ENSG00000232647, AL354810.1, LOC112267897,
LOC102723968, LINC00355, TRIM60P19, ENSG00000226537, ENSG00000229910, LINC00383, RNY3P10, DACH1, BORA, MZT1, DIS3, PIBF1, ENSG00000236972, RNU6-66P, MARK2P12, LINC00393, ENSG00000289644, LOC100288208, ENSG00000226240, COMMD6, SCEL, SCEL-AS1, LOC100129307, EDNRB, RPL31P54,
LINC01038, AL158064.1, SPRY2, ENSG00000226683, ENSG00000224188, MTND4P1, SLITRK6, LINC00397, AL355677.1, ENSG00000215418, MIR622, MIR92A1, MIR20A, MIR18A, MIR19A, MIR19B1, MIR17, ENSG00000292285, ENSG00000229287, ENSG00000236240, ENSG00000289204, RNA5SP36, ENSG00000287635, ENSG00000289887, ABCC4,
RNY4P27, HS6ST3, MBNL2, RN7SKP8, MIR3170, ENSG00000290577, CFL1P8, MIR4306, ENSG00000288581, ZIC5, NDUFA12P1, PCCA, ENSG00000274605, ENSG00000270632, AL356966.1, ENSG00000237082, ENSG00000214051, MIR2681, TEX30, BIVM, POGLUT2, BIVM-ERCC5, ERCC5, DAOA, DAOA-AS1,
EFNB2, AL157762.1, LINC00676, AL163541.1, RN7SKP10, LINC00396, LINC03082, LOC101927712, ENSG00000279237, NAXD-AS1, ING1, ENSG00000290808, SALL4P4, AL359649.1, LINC01070, LINC01044, ENSG00000289354, AL356740.3, KARS1P2, F10-AS2, GRTP1-AS1, DCUN1D2, SLC9D1, AL442125.2, AL442125.1,
TFDP1, LINC00552, GAS6, GAS6-DT, BX072579.2, ENSG00000232487, OR4N2, OR11H5P, PTCD2P1, ENSG00000259060, ENSG00000258599, METTL17, TPPP2, AL161668.2, LINC00641, SNORD8, TOX4, RAB2B, ENSG00000256385, TRAV3, TRAV6, TRAV11, TRAV8-3, ENSG00000256379, TRAV8-6,
TRAV20, TRAV23DV6, TRAV25, TRAV39, TRAV41, TRDV2, TRDD3, ENSG00000211829, TRAJ57, TRAJ56, TRD-AS1, TRAJ48, TRAJ43, TRAJ42, TRAJ41, TRAJ40, TRAJ24, TRAJ23, DAD1, LOC100421646, REM2, PSMB5, LOC105370705, HOMEZ, AL132855.1,
MYH7, NGDN, ENSG00000157306, JPH4, BRD7P1, RN7SKP205, RNF31, ENSG00000259529, REC8, TGM1, RIPK3, SDR39U1, ENSG00000258744, STXBP6, OR7K1P, LOC100420424, RNU6-1234P, G2E3-AS1, SCFD1, ZFAND2AP2, ENSG00000290393, AL352984.1, SPTSSA, RNU6-1261P, BAZ1A,
BAZ1A-AS1, SRP54, ENSG00000258704, RPLP0P3, AL133304.2, MBIP, AL132857.1, AL079304.1, FOXA1, TTC6, ENSG00000258948, GEMIN2, ENSG00000270503, MIA2-AS1, ENSG00000258901, ENSG00000259047, ENSG00000259137, AL049870.3, FANCM, MIS18BP1, AL162632.3, RPL18P1, AL139099.2, DNAAF2, ENSG00000258462,
POLE2, NEMF, RN7SL3, SOS2, LOC105370489, NIN, PYGL, OR7E105P, ENSG00000258535, OR7E106P, PTGDR, TXNDC16, ENSG00000271075, ENSG00000258503, ENSG00000258993, AL163953.1, RPS3AP46, LGALS3, AL355773.1, LINC00520, ENSG00000258776, AP5M1, EXOC5, AL355834.2, AL355834.1,
ENSG00000243023, RNU6-341P, LINC01500, ENSG00000258685, GPR135, PCNX4, PCNX4-DT, ENSG00000258896, LOC101927702, ENSG00000258427, SIX1, ENSG00000258485, PRKCH-AS1, PRKCH-AS2, SYT16, LOC124900352, AL136038.2, AL161756.3, HSPA2, HSPA2-AS1, ENSG00000288779, AL139022.2, MIR4706, MAX, PLEKHH1,
ARG2, RDH11, RDH12, RN7SL213P, ENSG00000258759, ENSG00000287385, LOC107984709, ENSG00000289626, ENSG00000270975, ENSG00000258957, ENSG00000280073, SLC39A9, ERH, CCDC177, SRSF5, SLC8A3, ADAM20P1, PCNX1, AC004825.2, ENSG00000258930, SIPA1L1-AS1, LOC124903342, MIR7843, AL392024.1, ENSG00000259109,
AC005280.2, ENSG00000285006, ENSG00000258408, ACOT2, ENSG00000279026, ACOT6, AC005225.2, MIDEAS, ENSG00000177776, AC005479.2, AC005479.1, LTBP2, YLPM1, DLST, ENSG00000279594, BATF, FLVCR2, TTLL5, ERG28, AF107885.2, AF111169.3, ANGEL1, RPL22P2, RN7SKP17, RN7SL356P,
ENSG00000243225, ENSG00000258552, NGB, RPL21P10, LOC105370586, NRXN3, AC008056.1, ENSG00000271656, ENSG00000284959, GTF2A1, GTF2A1-AS1, STON2, SEL1L, AL355095.1, RNU6-976P, ENSG00000258506, AL352955.1, RNU6-835P, RNU4-92P, ENSG00000283627, ENSG00000258752, FOXN3, FOXN3-AS1, ENSG00000259050, PSMC1,
AL161662.1, TTC7B, RPS6KA5, RNU7-30P, AL135818.2, LOC124903436, AL121839.2, TC2N, CPSF2, NDUFB1, AL133240.1, UBR7, GON7, MIR4506, ASB2, SERPINA10, SERPINA9, ENSG00000273259, SERPINA3, ENSG00000287111, LINC02292, SCARNA13, TCL1B, TCL1A, GSKIP,
RPL23AP10, AL137786.3, ENSG00000280070, AL158800.1, AL132796.2, ENSG00000235785, AL132819.1, RNU1-47P, AL157871.5, RN7SL523P, WARS1, WDR25, SNORD114-6, MIR329-1, MIR329-2, MIR758, MIR300, MIR376A1, MIR412, MIR369, MIR409, MIR541, LOC105370670, LINC02285, LOC124903386,
AL355836.2, LOC100128373, AL118558.4, RN7SL472P, GCSHP2, ENSG00000270705, AL161669.3, RPL17P4, BAG5, COA8, ENSG00000256500, KLC1, AL132712.2, AL132712.1, ATP5MJ, TDRD9, LINC02280, AL583810.3, AHNAK2, GPR132, AL512356.5, RPS20P33, IGHA2, IGHE, MIR8071-2,
IGHG3, ENSG00000270371, IGHD, IGHM, IGHJ2, IGHJ1, IGHJ1P, IGHD7-27, IGHJ2P, IGHJ3, ENSG00000289536, IGHD3-16, IGHD5-12, IGHD4-11, IGHD3-10, IGHD3-9, ENSG00000288730, IGHD3-3, IGHD4-4, IGHV6-1, ADAM6, IGHV1-2, IGHV2-5, IGHVIII-5-1, IGHV3-11,
IGHV1-12, IGHV3-19, IGHV3-20, ENSG00000289598, IGHV3-22, IGHV1-24, IGHVIII-25-1, IGHV3-29, IGHV3-30, IGHVII-30-1, IGHVII-30-21, IGHV3-35, IGHV3-36, IGHV3-38, ENSG00000253294, IGHV3-41, IGHV3-48, IGHV3-49, IGHV8-51-1, IGHV3-53, IGHV3-54, IGHV3-65, IGHVIII-67-4, IGHV3-74, IGHV3-79,
ENSG00000274347, ENSG00000258706, ENSG00000259337, NBEAP4, ENSG00000276141, ENSG00000290399, ENSG00000277867, ENSG00000290335, RN7SL536P, LOC105370728, ENSG00000260232, ENSG00000259905, SNORD116-13, SNORD116-17, SNORD116-16, SNORD116-19, AC124312.3, SNORD116-20, SNORD116-26, SNORD115-6, SNORD115-10, SNORD115-13, SNORD115-20, SNORD115-26, SNORD115-32,
SNORD115-33, SNORD115-35, SNORD115-36, SNORD115-46, SNORD109B, RNA5SP390, ATP10A, ATP10A-DT, AC009878.1, LOC100420466, RPL41P2, RN7SL719P, ENSG00000256951, ENSG00000291058, AC022613.3, WHAMMP4, RN7SL628P, ENSG00000259845, OTUD7A, RN7SL185P, FMN1, ENSG00000288726, AVEN, GJD2, GJD2-DT,
TUBAP11, ENSG00000279364, ENSG00000259397, NUTF2P6, TPST2P1, ENSG00000259192, AC022196.1, THBS1, LOC105370787, AC021755.3, ENSG00000259409, BAHD1, CHST14, AC091045.1, ENSG00000223313, CCDC32, RPUSD2, DNAJC17, ZFYVE19, ENSG00000157021, CHP1, ITPKA, JMJD7-PLA2G4B, JMJD7, AC020659.2,
RNA5SP393, MIR4310, EHD4, PLA2G4E-AS1, PLA2G4E, TMEM87A, GANC, CAPN3, ENSG00000260282, UBR1, SPCS2P1, RN7SL487P, RNU6-610P, FRMD5, AC090519.2, B2M, SORD, AC051619.8, ENSG00000259433, AC090527.1, DPPA5P2, AC090527.3, LOC124900371, RPL7AP62, MIR4716,
ATP8B4, USP8, ENSG00000242737, AP4E1, ENSG00000273674, TIPE3, GLDN, ENSG00000259678, TMOD2, AC090970.2, BCL2L10, MIR1266, ENSG00000231169, ARPP19, WDR72, ENSG00000259301, ENSG00000280362, RSL24D1, PIGB, PIGBOS1, DNAAF4, DNAAF4-CCPG1, TEX9, AC025271.3, ENSG00000261265,
AC012653.2, LIPC, AC018904.2, RNU6-212P, BNIP2, DDX18P2, RORA-AS1, ENSG00000259675, ENSG00000259564, ENSG00000291297, LACTB, ENSG00000259459, MIR422A, DAPK2, PPIB, PCLAF, ENSG00000259316, OAZ2, AC103691.1, RASL12, ENSG00000259258, ENSG00000259346, AC011939.2, DENND4A, ENSG00000283249,
RAB11A, MIR4311, TIPIN, LCTL, SMAD3-AS1, SKOR1, ENSG00000261702, PIAS1, ENSG00000260602, FEM1B, ENSG00000260657, ANP32A, ENSG00000259286, ENSG00000259265, AC026992.1, PAQR5-DT, ENSG00000259457, ENSG00000259496, ENSG00000235420, ENSG00000278408, ENSG00000273025, RN7SL853P, ENSG00000259650, NPTN, STOML1,
RN7SL429P, PPIAP46, LOC124900366, ENSG00000260103, AC012435.3, CYP1A2, LMAN1L, SCAMP5, LOC124900369, ENSG00000261779, NIFKP4, ENSG00000260357, ENSG00000291229, ANP32BP1, AC105020.2, SNX33, AC105020.1, AC019294.3, MIR4313, FBXO22, TMEM266-AS1, ENSG00000278991, PEAK1, LOC101929457, LINGO1,
ENSG00000260776, ENSG00000290665, ENSG00000259413, ENSG00000279373, PSMA4, CHRNA5, AC027228.2, CHRNB4, ENSG00000238166, RASGRF1-AS1, ENSG00000287408, ENSG00000259208, ENSG00000279705, LINC00927, ARNT2, ABHD17C, MESD, AC068870.1, ENSG00000259692, EFL1, ADAMTS7P1, ENSG00000290944, ENSG00000278603, RPS17, CPEB1,
CPEB1-AS1, AP3B2, AC105339.3, ENSG00000252690, SCARNA15, WHAMM, C15orf40, ENSG00000260608, ENSG00000288850, AC022558.1, AC024270.5, AC103876.1, ENSG00000259404, ENSG00000259609, ENSG00000291062, ENSG00000235370, UBE2Q2P1, LINC00933, NMB, RNU6-796P, ENSG00000259569, LINC01586, ACAN, HAPLN3, MFGE8,
ENSG00000259350, ENSG00000260123, ENSG00000279708, MIR9-3, ENSG00000259615, KIF7, RNU6-132P, MIR5094, ENSG00000259677, RNU6-1111P, AC087284.1, ZNF710-AS1, ENSG00000214433, AC018946.1, CRTC3, LINC01585, LOC105370969, SV2B, AC127520.1, ENSG00000258765, SLCO3A1, ST8SIA2, C15orf32, ENSG00000258647, ENSG00000253954,
AC106028.3, ENSG00000258527, ENSG00000289200, ENSG00000258611, RGMA, AC108457.1, AC110023.1, NOP35P1, AC024337.2, ENSG00000280048, ENSG00000259763, RPL31P55, AC087477.4, LINC02253, ENSG00000279091, ENSG00000259320, AC022523.1, ENSG00000259621, SYNM, ENSG00000259341, AC015660.5, SPATA41, AC015712.4, ENSG00000272639, AC090907.3,
CHSY1, PCSK6, PCSK6-AS1, ENSG00000259695, RNU6-807P, OR4F14P, WBP1LP5, FAM138E, WASH3P, WASH4P, MIR6859-4, WASIR2, Z69666.1, FAM234A, ENSG00000261691, RAB40C, ENSG00000228201, Z97653.1, CCDC78, HAGHL, MIR662, ENSG00000279136, MSLNL, LOC124903619, LMF1-AS1,
LMF1, SSTR5, SSTR5-AS1, C1QTNF8, UBE2I-AS1, AL031714.1, AL031709.1, UNKL-AS1, ENSG00000280062, ENSG00000280327, MAPK8IP3-AS1, AL031717.1, LINC00254, ENSG00000289722, NDUFB10, RPS2, ENSG00000255513, AC005606.1, ZNF598, NTHL1, AC009065.5, MIR6511B1, AC009065.3, PKD1, MIR3180-5,
CASKIN1, PGP, DNASE1L2, MIR940, MIR4717, CCNF, MIR6767, MIR6768, TEDC2-AS1, NTN3, ENSG00000260565, PRSS27, PRSS21, FLYWCH1, AC004233.3, CLDN6, AC108134.3, AC108134.2, OR1F1, LINC00921, ENSG00000290183, TIGD7, IFT38, CREBBP, AC005736.2,
ENSG00000262471, LOC105371062, ENSG00000280063, AC023830.3, ENSG00000266994, ZNF500, NAGPA-AS1, VPS51P1, ENSG00000270440, ENSG00000261319, METTL22, TMEM186, LITAFD, AC087190.2, HAPSTR1, AC087190.1, AC012178.1, ENSG00000261617, ENSG00000289073, AC007220.2, AC007220.1, PRM3, PRM2, PRM1, MIR548H2,
ENSG00000262636, APOLTP, SNN, AC010654.1, UBL5P4, ENSG00000260488, ENSG00000175604, AC010333.1, LOC124900378, LINC02186, PARN, PDXDC1, NTAN1, ENSG00000291273, NPIPA5, NDE1, MARF1, MIR484, AF001548.2, XYLT1, RPS15A, RNU6-1340P, ENSG00000261759, SALL4P3, AC092132.1,
ENSG00000263237, LOC100887080, LYRM1, DCUN1D3, SMG1P3, MIR3680-1, AC005632.6, METTL9, UQCRC2, AC092119.2, AC009034.1, CDR2, CDR2-DT, SLC68A2P, OTOAP1, CCNYL7, UBFD1, EARS2, AC008870.2, AC008870.1, AC008870.3, TNRC6A, ENSG00000260714, LCMT1, LCMT1-AS1,
HS3ST4, AC093516.1, ENSG00000230330, ENSG00000261557, ENSG00000261045, AC109449.1, RNU6-159P, NUPR1, SULT1A1, PAWRP2, AC145285.2, AC133550.2, CD19, ENSG00000291188, ENSG00000198106, ENSG00000289029, ENSG00000260413, NPIPB11, MIR3680-2, ENSG00000281348, KCTD13, ENSG00000247735, AC012645.2, AC012645.4, MYL11,
ITGAL, RNU7-61P, AC116348.3, ZNF747-DT, ENSG00000261588, RNU6-416P, RNU6-1043P, MIR4519, MIR762HG, ENSG00000261487, AC135050.4, ZNF646, ITGAX, ENSG00000261245, AC093520.1, RUSF1, RUSF1-DT, RBM22P12, VN1R67P, ENSG00000261457, RBM22P13, ZNF267, NAMPTP3, ENSG00000260590, ENSG00000278681,
AC018558.3, ENSG00000261782, ENSG00000290429, MYLK3, ENSG00000260889, ENSG00000259821, NETO2, PHKB, ITFG1, AC096996.2, ABCC11, SIAH1, AC026470.3, ENSG00000260347, N4BP1, ENSG00000289119, AC023813.1, AC023813.3, SYNAGE, ENSG00000279842, AC007610.2, MIR6771, ENSG00000260249, NOD2, CYLD,
CYLD-AS1, MIR3181, AC026462.5, AC026462.4, RNA5SP427, MPHOSPH10P1, ENSG00000261804, ENSG00000279722, AC007496.2, AC007907.1, ENSG00000245694, ENSG00000285775, RN7SL841P, MMP2, LPCAT2, CES1, AC009102.4, AC009102.1, MT4, MT3, AC026461.3, ENSG00000205361, ENSG00000291095, ENSG00000259923, MT1B,
MT1H, MT1X, ENSG00000259827, NUP93, SLC12A3, ENSG00000260148, ENSG00000279803, AC009090.6, RSPRY1, PLLP, CIAPIN1, COQ9, POLR2C, CCDC102A, KATNB1, MIR6772, CNOT1, GOT2, AC012322.1, RNA5SP428, AC012325.1, CDH5, AC010542.2, CKLF, CKLF-CMTM1,
ENSG00000260650, CA7, AC044802.2, RRAD, CIAO2B, CES2, ENSG00000265408, ENSG00000289415, PHAF1, MATCAP1, MIR328, FHOD1, RNU1-123P, ZDHHC1, AC027682.5, CARMIL2, ACD, PARD6A, NUTF2, PSKH1, PSMB10, ENSG00000261884, LCAT, ENSG00000289991, DPEP2,
ENSG00000262962, DUS2, DDX28, NFATC3, ESRP2, AC020978.4, ENSG00000260441, RNU4-30P, AC099521.1, ENSG00000260860, TANGO6, AC009137.2, RPS2P45, CHTF8, AC026474.1, VPS4A, ENSG00000272617, CYB5B, LOC100420066, NFAT5, MIR1538, MIR1972-2, RN7SL279P, ENSG00000260537, COG4,
SF3B3, ENSG00000279815, MARVELD3, AC009097.2, AC009097.4, SNORD71, PKD1L3, DHODH, ZFHX3-AS1, LINC01572, PSMD7, RNU6-237P, RPS10P23, MLKL, ENSG00000261458, AC009163.4, ENSG00000291051, CHST5, CPHXL, LINC02125, ENSG00000279887, AC108097.1, LINC01227, AC099313.1, ARLNC1,
CMC2, CENPN, ENSG00000286221, C16orf46, ENSG00000245059, MIR6504, ENSG00000260682, MPHOSPH6, ENSG00000261029, MIR8058, LOC101928446, ENSG00000260932, AC040169.3, ENSG00000260410, HSDL1, DNAAF1, AC010551.2, KIAA0513, ENSG00000289551, AC133540.1, AC018695.6, AC018695.9, AC018695.2, RPL10AP12, ENSG00000268804,
AC135012.2, AC092327.2, MTHFSD, FLJ30679, ENSG00000260944, LINC02181, LOC101928682, ENSG00000131152, AC010536.3, AC134312.1, ENSG00000289563, ENSG00000260420, SNAI3-AS1, AC138028.5, ENSG00000261226, ENSG00000205018, AC135782.2, ENSG00000256982, ACSF3, CDH15, AC137932.3, ANKRD11-AS2, LOC128462377, CMPK1P2, ENSG00000198211,
GAS8-AS1, AC133919.1, LINC02193, DOC2B, AC015853.2, AC087392.3, GLOD4, MRM3, AC087392.5, ENSG00000280408, YWHAE, SLC43A2, SCARF1, RPA1, SMYD4, ENSG00000262445, OVCA2, AC090617.10, ENSG00000263050, SMG6, SRR, ENSG00000263345, MNT, CLUH, AC005696.1,
ENSG00000267129, SPATA22, ENSG00000262248, ENSG00000262903, P2RX1, ENSG00000263312, CYB5D2, UBE2G1, GGT6, ENSG00000261863, PSMB6, C17orf114, RN7SL784P, ENO3, NUP88, RPAIN, ENSG00000262961, AIPL1, ENSG00000274114, ENSG00000290366, ENSG00000279812, PHF23, EIF5A, NLGN2, TMEM256,
ENSG00000262481, SPEM2, AC113189.1, CHRNB1, ENSG00000181222, FXR2, CYB5D1, RNF227, ENSG00000275011, MIR6883, PER1, VAMP2, ENSG00000263620, SNORD118, AC135178.6, CCDC42, AC005695.2, CFAP52, DHRS7C, RCVRN, SCO1, ADPRM, TMEM220, TMEM220-AS1, ENSG00000285220,
ENSG00000279542, ENSG00000244753, ARHGAP44, ARHGAP44-AS1, AC005277.2, LINC02093, ENSG00000141028, MGC12916, AC005772.2, TEKT3, RPL9P2, AC005838.2, ENSG00000227018, RNA5SP436, ENSG00000237057, NCOR1, AC093484.4, SNORD65, LRRC75A, ENSG00000205312, TNFRSF13B, ENSG00000225442, AC055811.3, ENSG00000230865, PEMT,
RNU6-468P, ENSG00000273948, SMCR2, AC122129.2, MIR6777, RPS2P57, ENSG00000280198, TRIM16L, LOC101929141, AC107982.2, ENSG00000263045, SACK1G, AC007952.4, SNORD3D, ENSG00000266079, AC015726.1, AC004702.1, LGALS9B, LOC100132977, ENSG00000235323, ENSG00000235546, ENSG00000227685, ENSG00000266364, ENSG00000264662, CCDC144NL,
LINC01563, DHRS7B, RN7SL426P, ENSG00000289453, LINC02693, LOC100996792, UBBP4, FTLP13, LOC100421165, ENSG00000266885, ENSG00000264970, LOC124903956, ITM2BP1, ENSG00000266728, LGALS9, LYRM9, ENSG00000263788, KRT18P55, TNFAIP1, IFT20, AC002094.2, SARM1, RPS7P1, SLC13A2, SUPT6H,
SDF2, SNORD4A, SNORD42A, AC010761.1, MIR451B, MIR144, MIR451A, AC024267.3, FLOT2, AC024267.6, LOC101927018, ENSG00000178082, NUFIP2, AC104564.2, AC104564.5, AC104984.1, AC011840.2, KRT17P3, ENSG00000248121, ENSG00000290395, AC127024.3, ENSG00000280069, AC127024.5, AC127024.6, ATAD5,
RNU6-298P, AC138207.1, ENSG00000264148, ENSG00000266865, LOC107984974, UTP6, LRRC37B, SH3GL1P1, ENSG00000264164, ENSG00000266282, AC026620.1, AC005899.5, ENSG00000280349, ENSG00000265125, ENSG00000263435, AC004147.3, ASIC2, CCL2, CCL11, AC022903.1, FNDC8, ENSG00000267618, NLE1, UNC45B, AC022706.1,
LOC101060119, ENSG00000267312, AC015911.2, PEX12, RASL10B, GAS2L2, AC006237.1, AC015849.3, LOC107985049, ENSG00000275944, LOC101927369, CCL3L3, TBC1D3I, AC243830.2, RPL18AP12, TADA2A, ACACA, ENSG00000275839, HNF1B, SRCIN1, MIR4734, AC006449.6, RNA5SP440, AC006441.1, AC006441.3,
AC006441.4, AC005288.1, PPP1R1B, PNMT, ENSG00000264663, CSF3, ENSG00000279199, MIR6866, RAPGEFL1, MIR6867, RPL23AP75, LOC105371773, ENSG00000234477, KRT39, KRTAP2-4, KRTAP17-1, KRT33A, KRT33B, KRT34, ENSG00000289252, KRT17, RNA5SP442, RN7SL399P, HAP1, JUP,
KLHL11, ACLY, DNAJC7, C17orf113, ZNF385C, KAT2A, ENSG00000280295, ATP6V0A1, AC067852.3, HSD17B1-AS1, MLX, TUBG1, RETREG3, CNTNAP1, CCR10, RNU6-406P, MIR2117HG, MIR2117, RNU6-971P, DHX8, MEOX1, SOST, MPP3, MPP2, NAGS,
LSM12, ATXN7L3, LOC124904153, RNU6-453P, SLC25A39, LOC124904009, AC005180.1, EFTUD2, DNAAF19, GFAP, AC015936.2, AC091132.2, ENSG00000204652, LINC02210-CRHR1, LOC107985028, CRHR1, CR936218.2, CR936218.1, MIR5089, CDC27, NPEPPS, KPNB1, KPNB1-DT, LRRC46, MRPL10,
SCRN2, CBX1, HOXB-AS1, HOXB3, HOXB4, MIR196A1, ENSG00000244649, ENSG00000241788, SNF8, ENSG00000289021, RNU6-826P, ENSG00000240995, PHB1, NGFR-AS1, AC027801.3, DLX3, AC002401.4, ENSG00000250282, SAMD14, MRPL27, CHAD, MYCBPAP, EPN3, LOC105371824, SPATA20,
CACNA1G-AS1, LOC101927253, ANKRD40, MIR8059, RPL5P33, NME1-NME2, NME1, UTP18, ENSG00000263189, AC034268.2, TOM1L1, AC007638.1, LOC101927389, ENSG00000261882, AC004584.3, ENSG00000279281, OR4D2, HSF5, RNVU1-34, ENSG00000278863, MIR4729, DHX40, MIR21, RNU6-450P, RNFT1,
RNFT1-DT, TBC1D3P1-DHX40P1, LOC105371848, SCARNA20, AC005746.1, AC005901.1, TBC1D3P2, AC008026.3, LOC107985020, ENSG00000279713, RNU6-446P, MARCHF10, MARCHF10-DT, AC005972.3, AC006270.1, AC005828.5, DCAF7, ENSG00000288894, CCDC47, SCN4A, MILR1, POLG2, MIR3064, ENSG00000272400, GNA13,
PRKCA, RN7SL735P, AC005544.1, CACNG1, ENSG00000264093, RN7SL756P, LOC101928045, SNORA38B, AC134407.1, ENSG00000279880, C17orf58, ENSG00000290646, AC005332.4, ENSG00000290793, AC005332.1, SLC16A6, ENSG00000267184, LINC01497, SOX9-AS1, LOC105371887, SLC39A11, LINC00469, AC125421.2, AC137735.2, LINC02074,
CD300LB, LOC107985074, CD300C, GRIN2C, HID1-AS1, KCTD2, RNU6-362P, ENSG00000239607, JPT1, NUP85, ENSG00000228007, MYO15B, TRIM47, FBF1, AC087289.4, ACOX1, TEN1, TEN1-CDK3, EVPL, MIR6868, RNF157-AS1, AANAT, MXRA7, MIR636, AC016168.4

Transcription factor: TCF4 (transcription factor 4)
